Organism: Mus musculus
Source: Mouse Genome Informatics, Mammalian Phenotype annotations of single-gene genotypes

Genes whose perturbation gives this phenotype (17):
- b2b1941Clo: b2b1941Clo/b2b1941Clo
- Cplane2 (ciliogenesis and planar polarity effector 2): Cplane2<b2b2827Clo>/Cplane2<b2b2827Clo>
- Dync2h1 (dynein cytoplasmic 2 heavy chain 1): Dync2h1<b2b414Clo>/Dync2h1<b2b414Clo>
- Efnb2 (ephrin B2): Efnb2<tm1Henk>/Efnb2<tm1Henk> PMID:21539827
- Foxp4 (forkhead box P4): Foxp4<tm1Eem>/Foxp4<tm1Eem> PMID:15361625
- Fuz (fuzzy planar cell polarity protein): Fuz<b2b1273Clo>/Fuz<b2b1273Clo>
- lec (laryngotracheo esophageal cleft): lec/lec PMID:7336364
- Nkx2-1 (NK2 homeobox 1): Nkx2-1<tm1Shk>/Nkx2-1<tm1Shk> PMID:10208743
- Nog (noggin): Nog<tm1Amc>/Nog<tm1Amc> PMID:17260385
- Pcsk5 (proprotein convertase subtilisin/kexin type 5): Pcsk5<vcc>/Pcsk5<vcc> PMID:18519639; Pcsk5<tm2.1Prat>/Pcsk5<vcc> PMID:18519639; Pcsk5<b2b585Clo>/Pcsk5<b2b585Clo>
- Qsox1 (quiescin Q6 sulfhydryl oxidase 1): Qsox1<b2b2673Clo>/Qsox1<b2b2673Clo>
- Shh (sonic hedgehog signaling molecule): Shh<tm1Amc>/Shh<tm1Amc> PMID:15305287; Shh<tm1Amc>/Shh<tm1Amc> PMID:9768363
- Sox2 (SRY (sex determining region Y)-box 2): Sox2<tm1Lpev>/Sox2<tm2Lpev> PMID:17522155
- Sox4 (SRY (sex determining region Y)-box 4): Sox4<tm1Cle>/Sox4<tm1Cle> PMID:9815146
- Tbc1d32 (TBC1 domain family, member 32): Tbc1d32<b2b2284Clo>/Tbc1d32<b2b2284Clo>; Tbc1d32<b2b2596Clo>/Tbc1d32<b2b2596Clo>
- Wdpcp (WD repeat containing planar cell polarity effector): Wdpcp<cys40>/Wdpcp<cys40> PMID:24302887
- Wdr35 (WD repeat domain 35): Wdr35<yeti>/Wdr35<yeti> PMID:21473986

Phenotype: tracheoesophageal fistula
an abnormal passage is present between the esophagus and the trachea; may be acquired or congenital, and is often associated with esophageal atresia
Identifier: MP:0003321
Synonyms: esophago-tracheal fistula; esophagotracheal fistula; impaired tracheal-esophageal septation; impaired tracheal-oesophageal septation; oesophago-tracheal fistula; oesophagotracheal fistula
Parent terms: is a abnormal esophagus morphology; is a abnormal trachea morphology
